RPL35A (Homo sapiens): relations recorded in MSigDB transcription factor motif sets

RPL35A has its expression controlled by HNF1A; SP1; YY1.